# TORC2 complex disassembly

Organism: Sus scrofa
Source: Gene Ontology annotations
Aspect: biological process
Evidence codes: IEA electronic annotation

The disaggregation of a TORC2 complex into its constituent components.

Genes annotated directly (1):
- TRAF2 (TNF receptor associated factor 2): involved in, IEA

Identifier: GO:1905670
Synonyms: rapamycin and nutrient-insensitive TOR complex disassembly; TOR complex 2 disassembly; TORC 2 complex disassembly; TORC2 disassembly
Parent terms: is a protein-containing complex disassembly
